Organism: Homo sapiens
Source: Harmonizome dataset HMDB Metabolites of Enzymes
Set type: metabolite
Association: protein-metabolite associations by manual literature curation
Measurement: association by literature curation

Genes (34):
APOA1, APOA4, APOA5, APOB, APOC3, APOE, CD36, CEL, CES1, CETP, CPT1A, CPT1B, CPT2, DGAT1, DGAT2, LIPA, LIPC, LIPE, LIPF, LIPG, LPL, MGLL, MOGAT1, MOGAT2, MOGAT3,
MTTP, P4HB, PLB1, PNLIP, PNLIPRP1, PNLIPRP2, PNPLA3, PNPLA4, SLC27A1

Gene set: TG(18:0/18:0/20:4(8Z,11Z,14Z,17Z))
Link: http://www.hmdb.ca/metabolites/HMDB44771
